Organism: Homo sapiens
Source: Harmonizome dataset HuBMAP ASCT+B Augmented with RNA-seq Coexpression
Set type: cell type
Association: gene-cell type associations from curated genetic association studies
Measurement: association by various assays and literature curation

Genes (13):
- ANPEP (alanyl aminopeptidase, membrane)
- CEACAM8 (CEA cell adhesion molecule 8)
- CR1 (complement C3b/C4b receptor 1 (Knops blood group))
- FCGR1A (Fc gamma receptor Ia)
- FCN1 (ficolin 1)
- FUT4 (fucosyltransferase 4)
- ITGAM (integrin subunit alpha M)
- MMP9 (matrix metallopeptidase 9)
- ORM1 (orosomucoid 1)
- PGLYRP1 (peptidoglycan recognition protein 1)
- PLAUR (plasminogen activator, urokinase receptor)
- S100A12 (S100 calcium binding protein A12)
- SPN (sialophorin)

Set: Bone marrow_CT2_neutrophil
